Phenotype: Atrial standstill
Organism: Homo sapiens
Source: Human Phenotype Ontology gene annotations
Atrial standstill or silent atrium is a rare condition presenting with the absence of electrical and mechanical activity in the atria. It presents with the absence of P waves, bradycardia, and wide QRS complex in the electrocardiogram.
Identifier: HP:0025478
Synonyms: Silent atrium
Parent terms: is a Supraventricular arrhythmia

Genes with this phenotype in their diseases (7):
- RYR2 (ryanodine receptor 2): catecholaminergic polymorphic ventricular tachycardia 1 (OMIM:604772, 3/6)
- EMD (emerin): dilated cardiomyopathy 3C (OMIM:301163, 1/1)
- CASQ2 (calsequestrin 2): catecholaminergic polymorphic ventricular tachycardia 1 (OMIM:604772, 3/6)
- GJA5 (gap junction protein alpha 5): atrial standstill 1 (OMIM:108770, 1/1)
- TRDN (triadin): catecholaminergic polymorphic ventricular tachycardia 1 (OMIM:604772, 3/6)
- NPPA (natriuretic peptide A): Isolated atrial standstill (ORPHA:1344, very frequent); atrial standstill 2 (OMIM:615745)
- SCN5A (sodium voltage-gated channel alpha subunit 5): dilated cardiomyopathy 1E (OMIM:601154); Isolated atrial standstill (ORPHA:1344, very frequent)
